inositol-4,5-bisphosphate 5-phosphatase activity
Candidozyma auris, Gene Ontology annotations

Catalysis of the reaction: 1D-myo-inositol 4,5-bisphosphate + H2O = 1D-myo-inositol 4-phosphate + phosphate.

Identifier: GO:0030487
Parent terms: is a inositol bisphosphate phosphatase activity
Aspect: molecular function
Evidence codes: IEA electronic annotation

Genes annotated directly (1):
- B9J08_004734: enables, IEA
